tetrahydrobiopterin binding
Homo sapiens, Gene Ontology annotations

Binding to a tetrahydrobiopterin, 5,6,7,8-tetrahydrobiopterin or a derivative thereof; tetrahydrobiopterins are enzyme cofactors that carry electrons in redox reactions.

Identifier: GO:0034617
Synonyms: BH4 binding; H4biopterin binding; sapropterin binding
Parent terms: is a binding
Aspect: molecular function
Evidence codes: EXP inferred from experiment; IDA direct assay; IEA electronic annotation; ISS sequence or structural similarity; NAS non-traceable author statement

Genes annotated directly (3):
- NOS2 (nitric oxide synthase 2): enables, ISS; IEA
- NOS1 (nitric oxide synthase 1): enables, NAS PMID:7488039
- NOS3 (nitric oxide synthase 3): enables, EXP PMID:11879202; EXP PMID:19583767; IDA PMID:7488039; IEA
